Gene list: asymmetric neuroblast division (GO:0055059)
Species: Drosophila melanogaster
Database: FlyEnrichr library GO Biological Process 2018
Set type: genes annotated to a Gene Ontology biological process

Genes (33):
- CG43324 (uncharacterized protein)
- brat (brain tumor)
- mts (microtubule star)
- cnn (centrosomin)
- esg (escargot)
- Cdk1 (Cyclin-dependent kinase 1)
- pros (prospero)
- wake (wide awake)
- pon (partner of numb)
- Galphai (G protein alpha subunit i)
- Ggamma1 (G protein gamma subunit 1)
- baz (bazooka)
- eas (easily shocked)
- jar (jaguar)
- mira (miranda)
- aPKC (atypical protein kinase C)
- ana2 (anastral spindle 2)
- Lkb1 (Lkb1 kinase)
- insc (inscuteable)
- loco (locomotion defects)
- flfl (falafel)
- par-6 (par-6)
- CycA (Cyclin A)
- numb (numb)
- clu (clueless)
- mud (mushroom body defect)
- sna (snail)
- pins (partner of inscuteable)
- Gbeta13F (G protein beta subunit 13F)
- l(2)gl (lethal (2) giant larvae)
- stau (staufen)
- wor (worniu)
- Cep135 (Centrosomal protein 135kDa)
